Organism: Mus musculus
Source: miEAA, miRWalk GO mature

microRNAs (4):
- mmu-miR-142a-3p
- mmu-miR-146a-5p
- mmu-miR-22-3p
- mmu-miR-223-3p

microRNA set: GO0042832 defense response to protozoan
